Transcription factor: ZNF534 (zinc finger protein 534)
Species: Homo sapiens
Database: ChEA3 tissue library, cervix
Content: genes co-expressed with the factor in samples of this tissue

Co-expressed genes (300):
RP11-701I24.1, RP11-781E19.1, YWHAZP2, RP11-51L5.2, CHORDC2P, RPL5P5, RP11-69M1.3, HNRNPCP8, UBE3AP2, RP1-228H13.2, TRAV27, RPL21P12, HMGB1P29, NRBF2P1, RPL7P12, RP11-310A13.2, TERF1P4, RP11-478H16.1, RP11-297B17.2, RP11-235D19.2, AP000641.1, RP11-366M4.1, TERF1P1, RPL35AP19, TERF1P3,
RPS17P13, CTD-2651B20.2, RPS23P3, RPL17P25, RPS3AP4, RP11-696L21.2, RP11-112N19.1, RP11-7G12.1, RP11-478B9.2, RP11-32B5.1, RPL21P17, ZNF723, RPS8P10, FAM120A2P, AP000343.1, RP11-288G3.3, ARPC3P2, AC093166.1, TLX1, RPL21P133, RP11-147K6.1, RPS3AP35, CTD-2370N5.3, UBA52P3, RP11-757G14.3,
RP1-313L4.4, HMGB2P1, RP11-543B16.1, RPL35AP26, RP11-333A23.2, RP13-383K5.4, RP11-395C3.1, AC013429.4, NPM1P12, NPM1P21, ASB15, ZNF728, RP11-983G14.3, RPLP1P13, RPL10L, TRGV8, RP11-864J10.2, RPL7AP58, RPL8P2, RPL13P2, SLC7A13, RPS15AP1, RP11-1109M24.13, HSPD1P5, RPL19P20,
RP11-80I15.1, CYTL1, MTATP8P1, AC093107.7, NDUFB5P1, RPL37P23, RP5-1107A17.2, RP11-311P8.2, CENPCP1, AC007365.4, RHOXF2, GABRA1, TREX2, FRG2B, SLC67A1-AS, TRIM63, COX20P1, ZNF613, GPR26, AP1B1P1, RP11-729L2.2, RP11-39C10.1, PON1, SNX29P1, HMGN2P6,
RP11-62E14.2, AC007969.5, DEGS2, RPL13AP3, RPL34P6, HSPD1P1, KRABD1, AP000568.2, YWHAZP5, RPL12P16, RPL30P5, ZNF559-ZNF177, RP11-120J4.1, RPS6P16, RPL4P3, RP11-296A18.5, KRT18P59, CTD-2510F5.6, WNK3, RP4-641G12.4, RP11-52B19.1, AC074117.13, HNRNPA1P35, CBLN2, ADAM3A,
RPS15P5, OOEP, TPM3P7, FCGR1CP, NECAB2, C16orf86, RPL7AP11, AIRE, RPS15AP25, RP11-288E14.2, RPL34P31, MYL6P1, RP11-629B11.4, RPL5P1, CLDN16, TREM2, RPL9P28, RP11-591L14.1, MTCO3P21, ADGRE1, AC006335.11, SPINK2, SHCBP1L, THUMPD2, SRRM1P3,
RASSF4, RP3-417G15.1, PPIAL4F, SEPTIN7P7, MTCO1P24, RPL34P21, RP11-832N8.1, ACOX3, RPL26P35, RPS19P1, ASPHD2, RNF111, RNASE1, BTN2A3P, RP11-264F23.1, RP11-313P13.4, TIMM8B, RP11-275F13.3, RPS24P6, RPL21P129, RP11-389O22.4, RP11-157L10.1, TERF1, C12orf71, RPS10P28,
RP11-163E9.2, RPL36AP26, MTND6P4, AF224669.3, RP11-460N11.2, PIPSL, ZHX1-C8orf76, CNTD1, PTMAP4, RBP7, PROCA1, MERTK, IBSP, RP11-668G10.2, AC008753.3, RNF25, RP11-85G20.1, RPL5P8, DENND1C, FRG2, MSNP1, RNF103-CHMP3, RP11-1072N2.2, BAGE2, RPL13AP6,
RPS4XP1, AC007383.6, C19orf38, RPS7P4, AC009302.2, SCG5, RP11-571F15.3, AC068657.2, HLA-DQB1, ZNF117, TERF1P5, RP3-507I15.1, RPL21P66, RP11-690D19.1, FMO1, RPL21P71, RP11-229A12.2, GCSAML, DYNLT2B, TNFRSF17, VENTXP4, ST3GAL5, RNF175, RPL26P37, RPL17-C18orf32,
APH1B, RP11-824M15.3, RP11-302I18.1, LPAL2, RP11-567M21.3, RPL21P103, TRIM62, L3MBTL4, IARS2P1, RP11-529H20.3, RP1-34B20.4, RP11-685B14.1, LRRK2, RPS4XP11, SULT1E1, ELMOD2, RPL35AP35, FES, RPL7AP10, GAB3, TUBAP2, NANOGNB, RP5-988G15.1, IL36R, DLEU7,
NALF1, DRC7, UBE3D, MORN2, RP11-864G5.1, ARHGAP10, NPM1P22, RP11-347H15.5, ZNF486, CTD-2248H3.1, UBA52P7, SPI1, RP5-961K14.2, ZIK1, CASP1P2, MT3, RP11-465N4.2, ZNF90P1, SLC26A3, RP11-382A20.1, PPP1R7, AL023875.1, RP11-1217F2.1, S1PR2, VSTM1,
PHAF1, NDUFB6, TCHP, RPL35P5, HLA-DRB5, CFAP68, NACA4P, TBX4, RNF34, EMBP1, AC096664.1, NLRC4, YWHAEP5, RP11-118H4.1, RP5-1174J21.2, GABRA2, H3-5, F2RL2, RP5-867C24.1, ANAPC11, ZNF816, AC010677.5, DNAJC25-GNG10, CEP63, NEK3
